# Klf9 (Kruppel-like transcription factor 9)

Organism: Mus musculus
Source: ChIP-Atlas target genes
Method: ChIP-seq peaks within 1 kb of the transcription start site, averaged over public experiments; at most 1,000 genes are listed

Genes ranked by mean peak score (1000):
Smyd5, Armc7, Ccdc90b, Pole4, Smarcb1, Ctdsp2, Dcakd, H4c18, Arhgap28, Sccpdh, Tfip11, Prmt2, Acads, Ndrg1, Anapc7, Vcf1, Mtnap1, Nectin2, H4c17, Smpd4, Riok1, Cage1, Agl, Lrr1, Fbxw8,
Primpol, Casp3, Arid4a, Psmb10, Unc50, Coa5, Ddit3, Xrcc6, Desi1, Zfp622, Klf13, Fam13b, Adora2b, Pdik1l, Afg2a, Nudt6, Numa1, Ttc3, Pigp, Slc6a9, Rfc3, Chchd2l2, Sft2d1, Med11, Rabep2,
Atad3a, Znrd2, Kmt5a, Ercc2, Klf16, Smarcc1, Fbxw9, Uba5, Acad11, Mthfd2, Czib, Mrpl48, Coprs, Mrpl52, Dscc1, Ing5, Csk, Pafah1b3, Exo5, Tprn, Vim, Rnaset2b, Nr3c1, Rest, Rhbdd3,
Ewsr1, Rnf13, Lrig1, Nadk2, Rnaset2a, Sowahc, Septin10, Ptprs, Tmem41b, Atat1, Patl1, Arpc1b, Rnh1, Oasl1, Ybx1, Ppp1r14b, Pacs1, Amfr, Rbbp7, Micall2, Cdk6, Rp9, Ccn5, Ccnq, Sltm,
Diablo, Gpn1, Pif1, Ilf3, Zfp28, Fam234a, Cdc50a, Plpp1, Magoh, Gas2l1, Aacs, Psat1, Anxa5, 1810062G17Rik, Mdn1, Cpt2, Slain2, Sntb2, Xpot, Pcgf5, Elp1, Abitram, Birc5, Fam111a, Bsdc1,
Rpf1, Endov, Sart3, Iscu, Ncoa3, Exoc6b, N4bp2, Pprc1, Acbd3, Lonrf1, Slc72a1, Map2k2, Slc67a2, Fzr1, Nmt2, Ap1ar, Acot7, Eloa, Bcar1, Plxna3, Cers5, Tspo, Exoc7, Skic2, Nelfe,
Ptpn9, Cep55, 9130401M01Rik, Swap70, Pbld2, Hnrnph3, Naa35, Uso1, G3bp2, Slc52a2, Fbxl6, Dap, Pofut2, Tef, Zfp558, Rps19bp1, Nup188, Dolk, Hacl1, Btd, Tm2d3, Gtf2f2, Asb1, Fosl1, Plxna1,
Rhbdf2, Usp49, Pigv, Ebna1bp2, Cfap57, Zbtb37, Ttyh2, Prune2, Mettl18, BC055324, Mettl16, Gpr137b, Cul7, Tmem192, Dgat1, Txnrd2, Comt, Zhx1, Pgap2, Nup98, Fadd, Taf11, Anks1, Sin3a, Fbxl15,
Erlin2, Ap3d1, Tbc1d22a, Atosb, Vmac, Ndufa11, Wwp2, Cdk4, Adprs, Dok4, Stambp, Erlin1, Prrc2a, Zfp865, Rab11b, Usp15, Faap100, Dhrs11, Myof, Ttc9c, Srsf10, Hnrnpul2, Alad, Prpsap2, Nup93,
Sap130, Mafk, Polr3g, Mblac2, Dhrs13, Ramac, Npm1, Frs2, Chsy1, Pfkl, Actr6, Crebrf, Siah2, Garre1, Rbm34, Zfyve16, Ralbp1, Eloc, Dennd2c, Tab2, Ankle1, Stmn1, Ddit4, Uba6, Fibp,
Slc5a3, Mrps6, Limk1, Mapk7, Pisd, Osbpl1a, Lonp1, Catsperd, Vps51, Dpagt1, Rala, Cmss1, Tepsin, Nol12, Ndufaf8, Copg2, Uhrf1, Ubiad1, Sec31a, Traf5, Txndc17, Guk1, 4933427D14Rik, Hacl2, Dars2,
Fbxl18, Pkn2, Chchd6, Cstf3, Ankrd12, Dock7, Nfxl1, Jund, Dnajc25, Zrsr2, Mapk6, Gm12500, Ampd2, Sec16a, Morf4l2, Cmtm6, Spire2, Slc39a6, Elp2, Rsph3a, Cct4, B3gnt9, Mon2, Chst12, Sypl1,
Sspn, Ptpn2, Trim26, Usp18, Twsg1, Abcf1, Vcp, Rara, Bmp2k, Pomp, Pyroxd1, Brd10, Zfp696, Utp18, Mbtd1, Suco, Dvl2, Med20, Kctd13, Gm20517, Bysl, Kif20a, Brd8, Vti1b, Timm50,
Sh3glb1, Rsph3b, Wee1, Srebf2, Arhgef17, Pigk, Metap1, Ctdspl, Commd10, Lrfn4, Snx8, Inka1, Mtmr12, Nfkbie, Msantd2, Fdps, Mt2, Zfp768, Washc1, Matcap1, Nsfl1c, Gatad2a, Gpr137, Bad, Wdr59,
Spryd7, Ticrr, Ttc13, Arv1, Gpr107, H13, Adck5, Spryd4, Rbm4b, Rbm15b, Zmym6, Asf1a, Zfp408, Rnmt, Ptpn23, Mims1, Rce1, Ncapg2, Zgpat, Cnpy3, Arfrp1, Lmnb1, Snx15, Sh2b3, Psen2,
Noxo1, Gfer, Ppt1, Vat1, Acly, Zxdc, Eefsec, Znhit6, Ca5b, Drap1, AI837181, Inip, Cenpw, Tmem53, Armh1, Hsd17b8, Zfp607b, Cdk2ap2, Pir, Gmip, Mocs1, Cbfa2t2, Tram2, Hif1an, Med16,
Zbtb9, Spg21, Snx11, Ccdc85c, Tdrd7, Traf4, Ssb, Ehd1, Gnb1l, Arhgap23, Sgsm2, Asmt, Syap1, Gins1, Snapc2, Gid4, Hinfp, Zfp688, Mark2, Zmym1, Trp53bp1, Ccdc63, Clptm1, Nagk, Kbtbd2,
Papola, Magi3, Cand2, Tesk1, Mien1, Ptger4, Vps26a, Por, Med26, Klf10, Uchl3, Ccdc107, Zbtb12, Ndufaf2, Capg, Abtb1, Commd7, Stk40, Ctr9, Usp10, Pak4, Khdrbs1, Map4k3, Vamp3, Pcyox1,
Zfp383, Alkbh7, Ppm1g, Scfd1, Ubxn1, Hsf1, Bop1, Ascc1, Anapc16, Zfp318, Rgs12, Tmem35b, Lig3, Sub1, Zmynd19, Crocc, Dpysl3, Tmc6, Ptbp3, Atp23, Psmg1, Vps26c, Clint1, Echs1, Ttll13,
Kmt2a, Tmem39b, Fam107b, Irf1, Rnf149, Tbc1d14, Mob3c, Ap1s2, Gpn2, Coro1c, Naxe, Rfx7, Mettl2, Vcpkmt, Sass6, Ten1, Snx30, Acox1, Tst, Mpst, Dnajc13, Siah1b, Ubn2, Cops6, Usp28,
Ube2b, Soat1, Plec, Dusp12, Trim37, Mcrs1, Foxj3, Unkl, Specc1, Cebpg, Bloc1s5, Rab8b, Phf1, Lclat1, Castor1, Prkra, Hk1, Sgo2a, Ogfod3, Itpr3, Hexd, Mex3a, Pak3, Id3, Ezh1,
Lims1, Tstd2, Ncbp1, Fam161b, Coq6, Exosc5, Bckdha, Slbp, Mov10, Cttnbp2nl, Mkrn3, Tnfaip1, Ift20, Lmna, Spata31e2, Srfbp1, Fbxl20, C030006K11Rik, Wdr53, Plekhn1, Mrpl10, Lrrc46, Fbxo45, Zbtb49, Lyar,
Ppp1r16a, Slc49a4, Stk11, Spsb2, Tmem184b, Pts, Tcf19, Rnf31, Psme2, Mtx1, Cchcr1, Smim14, Tbcb, Polr2i, Gfod1, Cep78, Wdr27, Anxa3, 1600012H06Rik, Ube4b, Myo10, Pja2, Ppif, Hnrnpd, Nr1d2,
Papolg, Fabp5, Trim47, Katna1, F3, Snip1, Dnali1, Spcs3, Oser1, Naa30, Zfp217, Set, Calcoco1, Mindy2, B3galnt2, Rbm38, Slc30a9, Hps5, Gtf2h1, Zfp568, Rnf7, Nr2f6, Kank2, Txnip, Mgat4b,
Camk2g, Nfkb2, Metrnl, Oaz1, Cyth1, Rubcn, Kpna6, Fyttd1, Nopchap1, Cfap20, Cep70, 1700066M21Rik, Cops7a, Afdn, Lrrc59, Itpkc, Frat2, Dhx37, Tmem198, Creb3l1, Chpf, Avl9, Tbc1d24, Ola1, Cc2d1b,
1700030J22Rik, Ikzf5, Ankrd10, Acadsb, Mrtfa, Kifc1, Jpt2, Snapc4, Kdelr2, Rpl27, Rab5a, Pdcd4, Txnrd3, Nxn, Rasa1, Tamm41, Rnf166, Ctu2, Lrrc1, Vps13a, Plgrkt, Chd1, Map3k4, Fhl3, Taf6l,
Ogfod2, Nbeal1, Slc25a40, Nasp, Dbf4, Mtx3, Lrp10, Nop2, Denr, Rap2b, Lipe, Zfp277, Ndc80, Herpud1, Dock4, Hycc1, Zfp747, Wdsub1, Blvrb, Fbxo3, 4931422A03Rik, Ubxn6, Zfp90, Nipsnap3b, Kri1,
Herc1, Zfp276, Vps9d1, Gmcl1, Stx5a, Gpat4, Fas, Ccdc142, Tex54, Exoc3, Tfb1m, H2bc6, H1f4, Rps6kc1, Hpcal1, Slc12a2, Mogs, H4c4, Ugdh, Rps10, Ccndbp1, Ostc, Adss, Triqk, Med9,
Frmd6, Stub1, Maged2, Kctd20, Niban2, Mthfs, Terf2ip, Kars1, Clpb, Samd14, Nxf1, Armc5, Gtpbp4, Ubl5, Gemin8, Fbxl12, Zbtb11, Sec11c, Cdkl3, Dhx33, Bptf, Rnf24, Naa25, Wdfy2, Ankrd13a,
P3h1, AU022252, Tsc2, Nthl1, Lrrc42, Ift25, Gm527, Cnnm2, Slc35e1, Pip4k2c, Tbc1d23, Slc4a7, Rps6ka5, Cyb5r3, Slf2, Lzts3, Fbxl14, Trip6, Tcf7l2, Rrp36, Stxbp3, Nrbp1, Nr1h2, Mtcl1, Slc12a7,
Abcf3, Smad2, Nfe2l1, Ptov1, Thbs3, Gtf3c4, Ddx31, Tmem106c, Ppp2r3a, Atl2, Tead4, Rnf19b, Pelp1, Mycbp, Urb2, Taf5l, Stx11, Tiam2, Micu2, Tmem123, Rbfox2, Pgpep1, Usp3, Lss, Hyal2,
Clptm1l, Anxa7, Snx21, Cmtr2, Camsap1, Tmem17, Mast3, Nprl2, Josd1, Cyb561d2, Pcnx3, Map3k11, Prrc1, Yars1, Senp8, S100pbp, Ppp1r35, Ppip5k2, Myo9a, Mob3a, Izumo4, Gin1, Diaph3, Txlng, Mrps33,
Szrd1, Fam20b, Echdc3, Abl1, Zc3h12a, Trappc9, Crebl2, Puf60, Mrm3, Glod4, Triobp, Skap2, Nek2, Mtg2, Mrps7, Hjurp, Gga3, A730008H23Rik, Vps29, Septin2, Rad9b, Oard1, Nfya, Hdlbp, Pfdn5,
Usp12, Thap4, Atg4b, Abca5, Uqcc3, Max, Erc1, Vta1, Slc12a9, Clp1, Rpap2, Glmn, Ascc3, Rufy3, Grpel2, Wdr6, Pias3, Serpinb6a, Sdc1, Ripk1, Tmbim6, Hyou1, Slc5a6, Cdc42ep4, Atraid,
Ipo4, 9430015G10Rik, Alg9, Tvp23b, Pus10, Nid1, Gpatch8, Riok2, Golga3, Spg11, Lamc1, Hspa5, Ap5z1, Agrn, Tmed7, Eif1a, Zfp948, Dmac2, Pmp22, Kif23, Tbc1d31, Rif1, Nup43, Nmnat1, Lzic,
Zhx3, Usp4, Nudcd3, Dpy19l4, Ctnnbip1, Ube3c, Fchsd1, Arhgap33, Asap1, Sesn3, Ubtd2, Tonsl, Ttc21a, Gorasp1, Sugp2, Fam199x, Armc6, Yy1, Phkb, Map3k14, Itprid2, Itfg1, Cav1, Arl4c, Vps35,
Orc6, Asxl1, Slc35h1, Fbl, Tcirg1, Rnf34, Dgcr6, Sod1, Prr3, Gnl1, Syne3, Spsb1, Zfp69, Osbpl9, Ccdc14, Kitl, Retreg2, Cnppd1, Trappc14, Hnrnpm, Vma12, Poldip2, Llph, Pibf1, Dis3,
Wipi2, Tmem50a, Rtf2, Aktip, Smurf1, Rpl7a, Med22, Mea1, Klhdc3, Hbegf, Sars1, Ccnf, Wsb1, Ccnh, Usp20, Psmb6, Mapk8, Inafm1, BC005624, Tmem134, Fchsd2, Aip, H2ax, Tsen15, Ano10,
Shc1, Rccd1, Rapgef3, Nadsyn1, Dhcr7, Cks1b, Cirbp, Atg12, Ap3s1, Ankrd42, Elmod2, Dusp10, Btbd10, 1700056E22Rik, Rell1, Tk1, Tes, Srsf7, Plxnd1, Map2k4, Afmid, Palld, Nek11, Aste1, 2310022B05Rik,
Adissp, Natd1, Cfdp1, Pmm1, Aebp1, Pdia6, Bcl10, Aldh1l2, Zfp81, Sepsecs, Ppa1, Pom121, Plscr1, Sesn2, Sec24c, Prr12, Polr3h, Mospd3, Gtf3c6, Fbxo21, Zfp382, Vamp2, Tuba1c, Ssna1, Naf1
